GO term: G protein-coupled acetylcholine receptor activity
Species: Xenopus tropicalis
Database: Gene Ontology annotations
Description: Combining with acetylcholine and transmitting the signal across the membrane by activating an associated G-protein; promotes the exchange of GDP for GTP on the alpha subunit of a heterotrimeric G-protein complex.
Identifier: GO:0016907
Synonyms: acetylcholine receptor activity, G-protein coupled; G protein coupled acetylcholine receptor activity; G-protein coupled acetylcholine receptor activity; metabotropic acetylcholine receptor activity; muscarinic acetylcholine receptor activity
Parent terms: is a G protein-coupled amine receptor activity; is a acetylcholine receptor activity; is a G protein-coupled neurotransmitter receptor activity
Aspect: molecular function
Evidence codes: IBA biological aspect of ancestor; IEA electronic annotation

Genes annotated directly (1):
- LOC116411747 (histamine H3 receptor-like): enables, IEA

Genes annotated directly: enables, IEA; IBA (5):
chrm3, chrm4, chrm2, chrm1, chrm5
